Organism: Homo sapiens
Source: ChEA3, GTEx co-expression library
Content: the 300 genes whose expression follows the factor's most closely across GTEx samples

Co-expressed genes (300):
GHRH, DIRAS3, ZCCHC12, PNMA6F, CALY, MC3R, FNDC9, CALCR, PNMA5, NGB, PRDM12, RADX, VAT1L, VGF, RTP5, OTP, ECEL1, TMEM114, AIRE, LY6H, GLRA2, HAP1, BSX, AGRP, TAC3,
KISS1, LINC01930, TUBB3, B4GAT1, TACR3, CNGB1, NAP1L5, DLX1, ECE2, VWC2L, SOX3, INPP5F, SCG2, TMEM130, SLC22A17, LINC01166, TMEM17, GABRA3, MAGEL2, SHISAL2B, PEG3, RAB3C, ACHE, UCHL1, RHBDD2,
CXXC4, ADCYAP1, PNMA2, PSMD10, SEZ6L, SOX14, ZBTB8B, FEZF1, UNC5D, FBLL1, CENPVL3, BEX1, SOX1, TMEM59L, TMIE, PABPC1L2B, RTL1, MAP2, SYNGR3, SMIM10L2B, TMEM196, PODXL2, GNG4, SNCG, GRM7,
ERAS, NAP1L3, BEX4, GET1, SORCS3, SOX11, PCDH19, FNDC10, GRIK1, TERF2IP, PNMA8B, EFNB3, PEG10, SCN3A, CSMD3, KBTBD6, GPRASP2, GAD1, SST, LINC00237, KCNIP1, PABPC1L2A, C2CD4C, VSTM5, TMEM35A,
CENPVL1, DNER, ATCAY, SGSM1, BSCL2, SYT6, CD200, MORN4, SLC9A6, LUZP2, ADGRA1, SCN9A, CELF5, LINC02525, TM2D3, TCEAL7, CASD1, NALF1, PREPL, LHX5, MANEAL, CALB2, SCOC, SLC17A6, PIANP,
TRPC7, PNMA8A, SARAF, FAM169A, BEX2, PRKACB, ZDHHC22, BEX3, PNMA3, TSPYL4, TMEM255A, PEA15, SNU13, TUBB2A, DACH2, BEX5, DSCAM, GPR45, ATP1A3, SMIM10L2A, PITHD1, LRRC4B, CSMD2, NORAD, MAGEE1,
NKX2-4, SLC7A14, MDGA2, NDN, ADCYAP1R1, PRKAR1B, DCX, BRINP3, SEC61A2, RFK, GAP43, B3GAT2, PAK3, TMEM179, PHYHIPL, RALYL, USP11, INA, HACD3, ZCCHC18, NECAP1, ACOT7, CELF6, CCDC184, NRSN1,
ABAT, VMA21, SMIM18, ATP13A2, CAMK2N2, SYT5, KCNC4, SMIM17, SYT17, TMEM14A, KIF3A, STMN2, GRIN2D, YWHAE, NSG2, DLL3, SLC18A3, GNG2, TMEM9, STMN3, GALNT16, NECAB2, TCEAL6, ZNF890P, CELF4,
HCRTR2, MAPRE3, CSRNP3, ZFR2, HMGCLL1, REEP2, KNCN, NCAM2, APBA1, MAGEH1, FAIM2, MAP6, MAP1LC3A, TUBA1A, ASIC2, EPB41L1, PRDM13, SHISA7, AASDHPPT, NEXMIF, TNR, PTPRN2, ITM2C, GABRG1, NXPH1,
DNAJC6, CNTNAP5, NPSR1, GDAP1, C22orf42, TMEFF2, SLC26A11, NOL4, MIR137HG, DTNA, LHFPL3, CSPG5, PLPPR3, ARL6IP1, SMIM29, CTXN2, TCEAL2, RUFY3, SCG3, LYPD1, KIF21A, ATP6V1A, MLLT11, ELAVL2, CDS2,
NYAP1, MOAP1, MRFAP1, HMX1, ADGRB1, C12orf76, ASTN1, CRMP1, C1QL2, GPRASP3, PCSK1N, GDI1, PLPPR5, LSAMP, BTBD17, OPRK1, RND2, MEAF6, FBXO2, MIR9-1HG, NUDT11, SCD5, ELAVL4, FAM219A, GABRG2,
NPVF, SCAMP1, DCLK2, HES5, CDIP1, CSTPP1, RTL8C, TRO, NDFIP1, EID2B, PCDH15, TBCB, MAP9, LINC01574, TVP23A, SV2A, ARHGAP36, GRID1, PCSK1, NLGN4X, MRFAP1L1, PTPRN, MMP17, LINC02136, MINAR2

Transcription factor: GSX1 (GS homeobox 1)
